Organism: Rattus norvegicus
Source: Gene Ontology annotations
Aspect: cellular component
Evidence codes: IBA biological aspect of ancestor; IDA direct assay; IEA electronic annotation; ISO sequence orthology

Genes annotated directly (2):
- Alpl (alkaline phosphatase, biomineralization associated): is active in, IDA PMID:32710882 | located in, IEA; ISO
- Phospho1 (phosphoethanolamine/phosphocholine phosphatase 1): is active in, IBA; ISO | located in, ISO

Further genes annotated to more specific terms (205):
Slc12a1 Ahnak Ace Hist1h2al1 Aqp2 Scnn1b Mir451a H2bc8 Apoa4 Aqp1 Mir30d Hspa4 Muc1 Myoc Arc Cubn Tfrc Mir31 H2ac1 Mir10b Mirlet7b Ybx1 Icam1 Nsun2 Cd9
Ppfia3 Rab4a H2ac25 H2ac12 Syt4 H4c8 Mir22 Mir193b LOC100910554 H2bc3 Mir143 Mir29b1 Mir125a Defb34 Mir26b Tmem98 Mir423 Rab5b Pdcd6ip Vasn Mir21 Sdcbp Plaa Hist1h2af Slc30a3
H2bcl1 Fn1 H2aj Mir29b-3 Mirlet7f-1os Egf Mir19a Ist1 Mir125b1 Hnrnpa2b1 Serpina5 Serpinb3 Cd81 Mir195 Mir27a Asah2 Bag6 Ca4 Mir106b Aldoa H2bc18 H2bc14 Rap2b Mirlet7a-2 Tsg101
Apoa5 Mir223 Mir16-2 Krt13 Mir27b Apoa1 H2ac23 Mir671 Cd86 Hist1h2ao Podxl Prom2 Snapin H4cl1 Cd47 H3c1 H2ac21 Pmel Park7 Anxa1 Mirlet7a1 H4c1 H2ac10 Serpine1 Mir24-2
Mir146a Slc12a3 Pkhd1 Sord Mir208a Mir29b2 H2bc6 Snx18 H2ac20 Acy1 Abcb6 Rab11a Epcip H2bc27 Mirlet7c-1 Mir342 Gars1 Hist1h2ah Mir24-1 Mir30c1 Hspd1 Hist1h2ai Mir30c2 Apoe Gprc5b
Mir145 Kif12 LOC100909977 Arrdc1 Scnn1g H2bc12 H3c10 Mir34a Mir26a1 Rbmxl1 Mir17 Mir23a Defb1 Slc11a2 Hist1h2an Arrdc4 H2ax Mirlet7f2 Bloc1s5 Gprc5c H4c14 Hist1h2bq Naglu Ago2 Ap3b1
Dtnbp1 Dicer1 Cd274 Cd63 Clic1 Anpep Hist2h2aa2 Qsox1 Anxa2 Mirlet7c-2 Gprc5d Mir328 Actg1l1 Mir122 Mir29a Actg1 Aoc1 Itga2b Slc26a4 Prom1 Haus8l2 Ap3d1 H2ac18 Mir20a Peg10
Slc9a3 Has2 Defb15 Sri H2ac4 Mir20b Adam15 Scnn1a H2bc21 Mir106a Mirlet7f-1 hist1h2ail2 Alb Hist1h3b Mir125b2 Pkd1 Rbmx Hspa8 Hist1h2bo Slc2a4 Ide Bhmt Xpnpep2 H2bcl2 H2bc12l1
Faslg Hexd Lamp2 Hist1h2ac Bloc1s6

GO term: extracellular membrane-bounded organelle
Organized structure of distinctive morphology and function, bounded by a lipid bilayer membrane and occurring outside the cell.
Identifier: GO:0065010
Synonyms: extracellular membrane-enclosed organelle
Parent terms: is a membrane-bounded organelle; is a extracellular organelle
Child terms with annotated genes: extracellular vesicle (206)
